GO term: carnitine O-acetyltransferase activity
Species: Bos taurus
Database: Gene Ontology annotations
Description: Catalysis of the reaction: acetyl-CoA + carnitine = (R)-O-acetylcarnitine + CoA.
Identifier: GO:0004092
Parent terms: is a carnitine O-acyltransferase activity; is a O-acetyltransferase activity
Aspect: molecular function
Evidence codes: IBA biological aspect of ancestor; IEA electronic annotation

Genes annotated directly (1):
- CRAT (carnitine O-acetyltransferase): enables, IEA; IBA
